# Dopminergic Neurogenesis(Mus musculus)

Organism: Mus musculus (genes given as human orthologs)
Source: Harmonizome dataset WikiPathways Pathways 2014
Set type: pathway

Genes (29):
- ALDH1A1 (aldehyde dehydrogenase 1 family member A1)
- ASCL1 (achaete-scute family bHLH transcription factor 1)
- DDC (dopa decarboxylase)
- EN1 (engrailed homeobox 1)
- EN2 (engrailed homeobox 2)
- FGF8 (fibroblast growth factor 8)
- FOXA2 (forkhead box A2)
- GBX2 (gastrulation brain homeobox 2)
- GLI1 (GLI family zinc finger 1)
- GLI2 (GLI family zinc finger 2)
- LMX1A (LIM homeobox transcription factor 1 alpha)
- LMX1B (LIM homeobox transcription factor 1 beta)
- MSX1 (msh homeobox 1)
- NEUROD1 (neuronal differentiation 1)
- NEUROG2 (neurogenin 2)
- NKX2-2 (NK2 homeobox 2)
- NKX6-1 (NK6 homeobox 1)
- NR4A2 (nuclear receptor subfamily 4 group A member 2)
- OTX2 (orthodenticle homeobox 2)
- PITX3 (paired like homeodomain 3)
- RET (ret proto-oncogene)
- SHH (sonic hedgehog signaling molecule)
- SLC18A2 (solute carrier family 18 member A2)
- SLC6A3 (solute carrier family 6 member 3)
- SOX2 (SRY-box transcription factor 2)
- STAT3 (signal transducer and activator of transcription 3)
- TGFB1 (transforming growth factor beta 1)
- TH (tyrosine hydroxylase)
- WNT1 (Wnt family member 1)
